Organism: Drosophila melanogaster
Source: Gene Ontology annotations
Aspect: biological process
Evidence codes: IEA electronic annotation; IEP expression pattern; IMP mutant phenotype

Genes annotated directly (2):
- CG8188 (uncharacterized protein): involved in, IMP PMID:19822757; IEA
- vih (vihar): involved in, IMP PMID:19822757

Shown not to apply (2):
- fzr (fizzy-related): involved in, IMP PMID:12194827
- fzr2 (fizzy-related 2): involved in, IEP PMID:12194827

GO term: exit from mitosis
The cell cycle transition where a cell leaves M phase and enters a new G1 phase. M phase is the part of the mitotic cell cycle during which mitosis and cytokinesis take place.
Identifier: GO:0010458
Synonyms: exit from mitotic division; mitotic exit
Parent terms: is a mitotic cell cycle phase transition; part of mitotic nuclear division
